microRNA set: phosphate ion transport (GO:0006817)
Species: Mus musculus
Database: miEAA, GO Annotations indirect mature

microRNAs (22):
- mmu-miR-340-5p
- mmu-miR-466l-5p
- mmu-miR-19b-3p
- mmu-miR-467b-5p
- mmu-miR-466i-5p
- mmu-miR-324-3p
- mmu-miR-362-5p
- mmu-miR-30e-5p
- mmu-miR-298-5p
- mmu-miR-34b-5p
- mmu-miR-466d-5p
- mmu-let-7b-5p
- mmu-miR-136-5p
- mmu-miR-301b-3p
- mmu-miR-17-5p
- mmu-miR-466k
- mmu-miR-758-3p
- mmu-miR-1199-5p
- mmu-miR-1306-5p
- mmu-miR-223-3p
- mmu-miR-425-5p
- mmu-miR-24-3p
